# TG(22:1(13Z)/18:2(9Z,12Z)/18:3(9Z,12Z,15Z))

Organism: Homo sapiens
Source: Harmonizome dataset HMDB Metabolites of Enzymes
Set type: metabolite
Association: protein-metabolite associations by manual literature curation
Measurement: association by literature curation

Genes (34):
- APOA1 (apolipoprotein A1)
- APOA4 (apolipoprotein A4)
- APOA5 (apolipoprotein A5)
- APOB (apolipoprotein B)
- APOC3 (apolipoprotein C3)
- APOE (apolipoprotein E)
- CD36 (CD36 molecule (CD36 blood group))
- CEL (carboxyl ester lipase)
- CES1 (carboxylesterase 1)
- CETP (cholesteryl ester transfer protein)
- CPT1A (carnitine palmitoyltransferase 1A)
- CPT1B (carnitine palmitoyltransferase 1B)
- CPT2 (carnitine palmitoyltransferase 2)
- DGAT1 (diacylglycerol O-acyltransferase 1)
- DGAT2 (diacylglycerol O-acyltransferase 2)
- LIPA (lipase A, lysosomal acid type)
- LIPC (lipase C, hepatic type)
- LIPE (lipase E, hormone sensitive type)
- LIPF (lipase F, gastric type)
- LIPG (lipase G, endothelial type)
- LPL (lipoprotein lipase)
- MGLL (monoglyceride lipase)
- MOGAT1 (monoacylglycerol O-acyltransferase 1)
- MOGAT2 (monoacylglycerol O-acyltransferase 2)
- MOGAT3 (monoacylglycerol O-acyltransferase 3)
- MTTP (microsomal triglyceride transfer protein)
- P4HB (prolyl 4-hydroxylase subunit beta)
- PLB1 (phospholipase B1)
- PNLIP (pancreatic lipase)
- PNLIPRP1 (pancreatic lipase related protein 1)
- PNLIPRP2 (pancreatic lipase related protein 2 (gene/pseudogene))
- PNPLA3 (patatin like domain 3, 1-acylglycerol-3-phosphate O-acyltransferase)
- PNPLA4 (patatin like domain 4, phospholipase and triacylglycerol lipase)
- SLC27A1 (solute carrier family 27 member 1)

Link: http://www.hmdb.ca/metabolites/HMDB51673
